Gene list: intraciliary transport (GO:0042073)
Species: Caenorhabditis elegans
Database: WormEnrichr library GO Biological Process 2018
Set type: genes annotated to a Gene Ontology biological process

Genes (23):
arl-13, bbs-1, bbs-8, che-11, che-13, che-3, daf-10, dyf-1, dyf-11, dyf-2, dyf-5, dyf-6, F52B5.2, ift-139, ift-20, ift-74, ift-81, ifta-1, kap-1, osm-12, osm-3, osm-6, xbx-1
